Organism: Arabidopsis thaliana
Source: Gene Ontology annotations
Aspect: biological process
Evidence codes: IBA biological aspect of ancestor

Genes annotated directly (2):
- AT1G29880 (glycyl-tRNA synthetase / glycine-tRNA ligase): involved in, IBA
- AT1G29870 (tRNA synthetase class II (G, H, P and S) family protein): involved in, IBA

GO term: mitochondrial glycyl-tRNA aminoacylation
The process of coupling glycine to glycyl-tRNA in a mitochondrion, catalyzed by glycyl-tRNA synthetase. In tRNA aminoacylation, the amino acid is first activated by linkage to AMP and then transferred to either the 2'- or the 3'-hydroxyl group of the 3'-adenosine residue of the tRNA.
Identifier: GO:0070150
Parent terms: is a glycyl-tRNA aminoacylation; is a tRNA aminoacylation for mitochondrial protein translation
